Organism: Macaca mulatta
Source: Gene Ontology annotations
Aspect: biological process
Evidence codes: IEA electronic annotation

Genes annotated directly (1):
- ANXA1 (annexin A1): involved in, IEA

Further genes annotated to more specific terms (78):
CCL3, TLR6, MYD88, RIPK2, TLR4, AGER, AZU1, NLRP10, LPL, SERPINB1, TRIM16, NLRP7, ARRB2, NOD2, ARG2, TNFAIP3, P2RX7, CD33, HSPB1, PML, GSTP1, PANX2, CCR7, EGR1, LOC706568,
STAT3, HMGB1, ISL1, NLRP2, CARD18, APOA1, HAVCR2, CPTP, USP50, IFI16, MEFV, F2R, PYDC2, LILRA5, ORM1, TNF, FFAR4, PANX1, A0A5F7ZRN1, APP, NLRP12, TMED10, INAVA, CD36, FOXP1,
TLR8, MALT1, FFAR1, IL6, HK1, CLEC7A, CASP8, WNT5A, TREM2, F6W2A6, F2RL1, PYCARD, IGF1, AIM2, GSDMD, NLRP1, NLRP3, ELF4, PANX3, JAK2, GHSR, NR1H4, ZC3H12A, NLRC4, FZD5,
GAS6, IL16, CARD16

GO term: regulation of interleukin-1 production
Any process that modulates the frequency, rate, or extent of interleukin-1 production.
Identifier: GO:0032652
Synonyms: regulation of IL-1 production
Parent terms: is a regulation of cytokine production
Regulates: regulates interleukin-1 production
Child terms with annotated genes: regulation of interleukin-1 alpha production (4); regulation of interleukin-1 beta production (66); negative regulation of interleukin-1 production (22); positive regulation of interleukin-1 production (51)
